Oral-facial cleft
Homo sapiens, Enrichr library Rare Diseases AutoRIF ARCHS4 Predictions

Set type: genes associated with a disease
Resource: https://amp.pharm.mssm.edu/geneshot/

Genes (200):
STAP2, TMC4, ARHGEF10L, PLG, ADH4, MPV17L, CLDN7, BAIAP2L1, LPP, NEDD4, H6PD, TMEM45B, ADH1C, F7, SDS, SFT2D2, SHISA9, APOC4-APOC2, HPR, MIPOL1, KCNE4, ACOT11, SERPING1, HNF4A, ERVW-1,
PROC, POR, MST1L, EPS8L2, SLC27A5, MYORG, SHROOM3, SLC35E3, CFAP69, ADH1A, PLEKHG6, CFAP54, PTPN3, SPTLC3, SLC28A1, ABCG8, SZT2, MTARC2, ABCC6, ACSM2A, SLC17A4, HGD, C3, SPINT1, CYP4A11,
SEC16B, C4BPB, ERBB3, MST1, HSD17B2, FBXO15, CPN2, DMGDH, SLC22A7, WDPCP, ANG, AFM, TRPM4, CYB5A, GSTO2, TMEM176A, HAO1, KIAA1217, ECHDC2, EPB41L4B, UGT2B7, OTC, ABCG5, TBC1D8, NR1H4,
CYP4A22, F11R, MYH14, SERPINA1, TCTN1, GJB1, CES1, PCK2, ALDH2, A1BG, ATXN3, NR1I2, SCNN1A, KYNU, KNG1, SLC38A3, DPYS, TSKU, EHHADH, ESRP2, MAOA, CES2, CPB2, HNMT, A1CF,
PIPOX, PEX26, CLMN, UGT2B15, PAH, SULT1B1, FRK, MORC4, CDH1, RDH16, FMO5, RP11-568K15.1, ADI1, DSC2, C4A, SACK1F, RASEF, BICDL2, ADAMTSL3, SLC39A5, MYO5B, TMEM212, PLXNB1, ALDH3A2, G6PC1,
KIAA1671, SLC2A2, CYP2D6, CGN, RBM47, CDC42BPG, CTNND1, C1S, EPHX2, TOGARAM2, GRHL2, AGXT, ACSM2B, EFHC1, CCDC122, TMEM45A, LTBR, ENTPD5, TMEM37, CYP4F2, CFLAR, ACSM5, RPAP2, INTU, CLN5,
F11, WTIP, SRD5A1, C8B, CYP8B1, ADH6, CYP2C9, SERPINA10, FTCD, DENND2B, ZC3H11D, KIAA1328, ATP10B, MAT1A, CYP2C18, CCL15-CCL14, TMEM182, TAT, ITIH1, COBLL1, CFB, GLYATL1, SMAD2, MLXIPL, ARHGEF5,
CYP4F12, HPN, ARPIN, SLCO2B1, PRSS8, CCDC125, CFI, SLC15A1, ITIH4, ELF3, PBLD, SELENOP, FAM241A, BHMT2, SCIN, NOPCHAP1, B4GALNT2, CYP3A5, UGT1A1, TMT1A, PCK1, NHSL3, PATJ, FAM228B, SERPINA4
